Organism: Homo sapiens
Source: Harmonizome dataset PFOCR Pathway Figure Associations 2024
Set type: pathway
Association: protein-pathway associations extracted from figures in published literature
Measurement: association by literature curation

Genes (7):
TLR2 TLR1 CA3 CXCR4 TLR4 GSK3B C5

Set: PMC3214273__F1
Pathogenic microbes and community service through manipulation of innate immunity (Pathway Figure Optical Character Recognition, )
Study: PMC3214273
Link: https://pfocr.wikipathways.org/figures/PMC3214273__F1.html
